protein farnesyltransferase activity
Arabidopsis thaliana, Gene Ontology annotations

Catalysis of the reaction: L-cysteinyl-[protein] + (2E,6E)-farnesyl diphosphate = S-(2E,6E)-farnesyl-L-cysteinyl-[protein] + diphosphate.

Identifier: GO:0004660
Synonyms: protein-cysteine farnesyltransferase activity
Parent terms: is a protein prenyltransferase activity
Aspect: molecular function
Evidence codes: EXP inferred from experiment; IBA biological aspect of ancestor; IEA electronic annotation; IMP mutant phenotype; ISS sequence or structural similarity

Genes annotated directly (3):
- AT1G10095 (Protein prenylyltransferase superfamily protein): contributes to, IBA
- ERA1 (Prenyltransferase family protein): enables, IMP PMID:10840062; EXP PMID:20565889; IEA; ISS
- FTA (farnesyltransferase A): contributes to, IBA | enables, IEA; ISS
